# macrochaeta

Organism: Drosophila melanogaster
Source: FlyBase phenotype annotations (phenotypic class, or the anatomical structure affected)

A long, unicellular, setiform outgrowth that is strongly chitinized and may be in connection with a sensory nerve.

Genes whose perturbation gives this phenotype (517):
- svp (seven up): svp<BG01906> PMID:12932322
- Amph (Amphiphysin): Amph<BG01761> PMID:12932322
- Cul3: Cul3<gft2> (somatic clone) PMID:15511641; Cul3<06430> (somatic clone) PMID:15511641
- dss: dss<1>
- SamDC: SamDC<c> PMID:9435790
- Trl: Trl<R85> (somatic clone) PMID:15063171
- l(3)95Ee: l(3)95Ee<2153> (somatic clone); l(3)95Ee<4454> (somatic clone)
- sth: sth<1>
- ha: ha<1>
- frc: frc<NP0297> PMID:11533661
- fil: fil<1>
- Rab11: Rab11<93Bi> PMID:11454766
- im: im<1>
- M(2)56F: M(2)56F<7>; M(2)56F<3>; M(2)56F<H> PMID:29316439; 1 more
- bs: bs<03267> (ectopic) PMID:9550715
- wt: wt<1>
- CG1910: CG1910<K48> PMID:19546244
- Taf9: Taf9<P1> PMID:10207100; Taf9<P1> PMID:2558282
- pb: pb<hs.PB> (ectopic) PMID:9178011; pb<31> PMID:17249042; pb<32> PMID:17249042
- sto: sto<1>
- mud: mud<BG02499> PMID:12932322
- rmp: rmp<1>
- l(3)95Ed: l(3)95Ed<4532> (somatic clone); l(3)95Ed<4378> (somatic clone)
- phyl: phyl<15> PMID:7888014
- ase: ase<hs.PB> (heat sensitive) PMID:8565817
- Psc: Psc<1433> PMID:3143621; Psc<49Ea-4> PMID:3143621; Psc<49Ea-3> PMID:3143621
- slc: slc<1>
- Hsp60C: Hsp60C<1> PMID:16385159
- Grip91: Grip91<S> PMID:11124805
- fnc: fnc<1>
- gwl: gwl<Sr3> PMID:17997611
- Forkoid: Forkoid<1> (posterior); Forkoid<1>
- Antp: Antp<Ns-rvC3> (somatic clone) PMID:6961417; Antp<Hu> PMID:17249042; Antp<73b> (ectopic) PMID:27747411
- scruff: scruff<1>
- sd: sd<2> (ectopic) PMID:1706292; sd<BG02605> PMID:12932322; sd<ry2216-853> PMID:1547938; 1 more
- polo: polo<DD2> PMID:8913753
- dsx: dsx<hs.PM> PMID:8416836
- M(1)8F: M(1)8F<1>
- Cyp6t3: bb<11>; bb<fourth>; bb<3>; 9 more
- Pka-C1: Pka-C1<E95> PMID:9187142; Pka-C1<E95> (cell non-autonomous, somatic clone) PMID:10049571; Pka-C1<E95> (somatic clone) PMID:10049571
- Ubx: Ubx<M1> (ectopic) PMID:9832527; Ubx<lac1-GAL4> (ectopic) PMID:16125914
- mod: mod<L8> PMID:10880488; mod<L8> (cell autonomous, somatic clone) PMID:9718368
- l(3)68Aa: l(3)68Aa<5> PMID:3082712
- tko: tko<25t> PMID:4624778; tko<25t> PMID:4631596
- Pu: Pu<rv>
- PolD3 (DNA polymerase delta subunit 3): PolD3<rd-s>; PolD3<L30> PMID:31100062; PolD3<rd-1>
- M(2)53: M(2)53<1>; M(2)53<1> PMID:805750; M(2)53<unspecified> PMID:8297785
- tyw: tyw<1>
- wg: wg<l-12> (heat sensitive) PMID:8608866; wg<S84> PMID:9187086
- twf: twf<EP3701> PMID:11724820
- amos: amos<2> (ectopic & antenna) PMID:12925594; amos<1> (ectopic & antenna) PMID:12925594; amos<Tft> (ectopic) PMID:12702685; 1 more
- twg: twg<1>
- dlg1: dlg1<misb>; dlg1<18> PMID:8830775
- ge: ge<1>
- l(3)77CDk: l(3)77CDk<A1> PMID:10581285
- RpL5: RpL5<2d2> PMID:21890737
- caps: caps<BG02563> PMID:12932322; caps<BG02415> PMID:12932322
- RpL36 (Ribosomal protein L36): RpL36<B46> PMID:8849891; RpL36<y74k24.1> PMID:8849891
- cype (cyclope): cype<03771> (somatic clone) PMID:11514451
- M(3)96C: M(3)96C<2> PMID:805750
- Poxn: Poxn<hs.PN> (ectopic) PMID:9183748
- Vha16-1: Vha16-1<BG02082> PMID:12932322; Vha16-1<BG02027> PMID:12932322; Vha16-1<BG02520> PMID:12932322; 10 more
- sr: sr<B14.0> PMID:8119132
- sc: sc<hs.PvD> (ectopic) PMID:1340471; sc<eas42> PMID:10207068; sc<232P>; 29 more
- ke (kidney eye): ke<1>
- l(1)16Fb (lethal (1) 16Fb): l(1)16Fb<1> PMID:2116353
- br: br<BRcore.TNT.Q1.Z1.hs> (heat sensitive) PMID:11959833; br<uq>; br<24>; 1 more
- Su(f)D: Su(f)D<1>
- l(3)Me10: l(3)Me10<1> (somatic clone) PMID:15110045
- ctp: ctp<1>; ctp<DIA5> PMID:15020714; ctp<exc41> PMID:15020714; 3 more
- U2af38: U2af38<06751> PMID:8816800
- pum: pum<L85D> PMID:12932322; pum<unspecified>; pum<01688> (ectopic) PMID:22514614; 1 more
- ton: ton<1>
- E2f1: E2f1<BG02225> PMID:12932322; E2f1<BG01993> PMID:12932322; E2f1<i1> PMID:10197983; 2 more
- nompB (no mechanoreceptor potential B): nompB<1> PMID:10934246; nompB<2> PMID:10934246; nompB<3> PMID:10934246
- hry: hry<27> (somatic clone) PMID:17246301; hry<1J3>; hry<L66DF> PMID:12932322; 7 more
- ml: ml<1>
- te: te<1>
- RpS3: RpS3<1> PMID:805750; RpS3<1> PMID:30947023; RpS3<1>; 7 more
- H: H<mutNLS3NES> PMID:31326540; H<C6.hs> PMID:9347918; H<21> PMID:12154126; 35 more
- RpS2: RpS2<PRTT> PMID:7982558; RpS2<P> PMID:7982558; RpS2<P>
- mib: mib<1>
- e(y)3: e(y)3<4> PMID:2558282; e(y)3<2> PMID:2558282; e(y)3<1> PMID:2558282; 1 more
- ft: ft<15> (cell non-autonomous, somatic clone) PMID:12176328; ft<4> PMID:9335602; ft<8> PMID:9335602
- M(3)80: M(3)80<1> (heat sensitive) PMID:6795082
- emc (extra macrochaetae): emc<as.hs> PMID:16026970; emc<hs.PP> PMID:16026970; emc<BG02350> PMID:12932322; 17 more
- wk (weak): wk<1>
- RpS5a: RpS5a<2>; RpS5a<1> PMID:805750; RpS5a<1> PMID:21890737; 3 more
- exd: exd<1> PMID:7635057
- sfc: sfc<1>
- shb: shb<1>
- M(2)58F: M(2)58F<1>; M(2)58F<1> PMID:805750
- LanA: LanA<BG01150> PMID:12932322
- jvl: jvl<1> PMID:21989913
- CG43759: CG43759<BG00877> PMID:12932322; CG43759<BG02538> PMID:12932322; CG43759<BG00670> PMID:12932322; 1 more
- omm: omm<1>
- salm: salm<1> PMID:9753669; salm<1> (ectopic) PMID:9006064; salm<16> (ectopic) PMID:9006064
- Vang: Vang<stbm-6> PMID:9463361
- RpLP1 (Ribosomal protein LP1): RpLP1<beo> PMID:21890737
- neur: neur<11> (somatic clone) PMID:6443124; neur<11> (somatic clone) PMID:11180964; neur<A101> (cell autonomous, ectopic, somatic clone) PMID:10970873; 5 more
- lqf: lqf<L78A> PMID:12932322
- hep (hemipterous): hep<1> (maternal effect) PMID:10433922
- srb (smaller body): srb<1>
- Tom (Twin of m4): Tom<BG02154> PMID:12932322
- miniature-blistered: miniature-blistered<1>
- tmo: tmo<1>
- rta (reduced tarsi): rta<1>
- dpp: dpp<αTub84B.PG> PMID:10049571; dpp<αTub84B.PG> (ectopic) PMID:9102309
- Axn: Axn<S044230> (ectopic, somatic clone) PMID:10073940
- rue: rue<k5> PMID:17249041; rue<k5> PMID:3095179
- fin: fin<1>
- trb: trb<1>
- Grip84: Grip84<PG36> PMID:16236791
- Eb1: Eb1<BG00993> PMID:12932322
- prod (proliferation disrupter): prod<k08810> (somatic clone) PMID:9009204
- jbug: jbug<30> (pupal stage) PMID:34173831; jbug<30> PMID:34173831; jbug<133> PMID:34173831
- shi: shi<2> (ectopic) PMID:9043085; shi<2> (conditional ts) PMID:8126598
- mc: mc<2>
- D: D<1rv30>
- in (inturned): in<IH56> (cold sensitive) PMID:8088527; in<1> PMID:11973308; in<G5> PMID:10581285; 17 more
- spi: spi<BG00586> PMID:12932322
- Go: Go<1> (cold sensitive)
- rgn: rgn<00534>
- Bx: Bx<BG01769> PMID:12932322; Bx<BG01464> PMID:12932322; Bx<BG01536> PMID:12932322
- cdi: cdi<BG02121> PMID:12932322
- ap: ap<UGO35> (dorsal) PMID:1349545
- unc: unc<25> PMID:10934246
- l(3)C106: l(3)C106<C106> PMID:1627479
- hook: hook<1> PMID:8682859; hook<C1> PMID:8682859; hook<10> PMID:9927460; 12 more
- tyn: tyn<BG00361> PMID:12932322; tyn<BG02117> PMID:12932322
- smh: smh<1>
- l(1)2Ae: l(1)2Ae<10>
- ebi (ebi): ebi<unspecified> (ectopic) PMID:22041576; ebi<P7> PMID:10215623; ebi<E90> PMID:10215623
- sina: sina<2> PMID:2146028; sina<1>; sina<3> PMID:2146028
- lola (longitudinals lacking): lola<L47A> PMID:12932322; lola<BG02731> PMID:12932322; lola<BG02501> PMID:12932322
- pix: pix<3c2> PMID:16291791
- vvl: vvl<GA3> (ectopic) PMID:7588073; vvl<Zm> (ectopic) PMID:7588073; vvl<dfr-E82> (ectopic) PMID:7588073
- hay: hay<nc2> PMID:12221129
- pll: pll<7> PMID:3123323
- pwn (pawn): pwn<1>; pwn<1> PMID:1278589; pwn<1> PMID:8224812
- sub: sub<Dub> (heat sensitive) PMID:8005447
- Dark (Death-associated APAF1-related killer): Dark<k11502> (increased number) PMID:16222340; Dark<DD1> PMID:10559939; Dark<k11502> PMID:10619023; 2 more
- ano: ano<1>
- nompF: nompF<1> PMID:10934246
- sgl: sgl<BG01914> PMID:12932322
- drk: drk<R1> PMID:8162856
- dvw: dvw<1>
- Dp: Dp<a1> PMID:9271122; Dp<a3> PMID:9271122
- numb: numb<15> (somatic clone) PMID:12194853; numb<3> PMID:8313469; numb<hs.PU> PMID:8313469
- RpL14: RpL14<1> PMID:9236770; RpL14<unspecified> PMID:10497130
- corn: corn<BG00467> PMID:12932322; corn<L65E> PMID:12932322
- GstS1: GstS1<BG01263> PMID:12932322
- ven: ven<1>
- Ptp10D: Ptp10D<BG01595> PMID:12932322
- aop: aop<WT.GMR> PMID:7781063
- Mtr4: Mtr4<HL58>
- sgg: sgg<M11> (ectopic) PMID:9584125; sgg<3m1> (ectopic, maternal effect, somatic clone) PMID:2570722; sgg<1> (ectopic, maternal effect, somatic clone) PMID:2570722; 10 more
- E(spl)m7-HLH: E(spl)m7-HLH<BG02029> PMID:12932322
- tara: tara<BG02229> PMID:12932322; tara<BG02394> PMID:12932322
- ten: ten<1>
- Pfas: Pfas<2> PMID:2803228; Pfas<4> PMID:2803228; Pfas<6> PMID:2803228; 3 more
- Off: Off<1>
- ara: ara<1> PMID:8892233; ara<B6.8> PMID:9584101; ara<1> PMID:1627479
- bib: bib<7> (somatic clone) PMID:9367444; bib<1> (somatic clone) PMID:9367444; bib<8> (somatic clone) PMID:9367444
- ddl: ddl<1>
- slim-bristle: slim-bristle<1>
- CG32137: BicDR<71> PMID:38264934
- Gart: Gart<5> PMID:2108904; Gart<7> PMID:2108904; Gart<6> PMID:2108904; 5 more
- l(3)68Cc: l(3)68Cc<1> PMID:3082712
- lace: lace<k05305> PMID:10490662; lace<2> PMID:10490662
- l(3)C18 (lethal (3) C18): l(3)C18<C18> PMID:1627479
- Su(ss): Su(ss)<2>
- ra: ra<1>
- scrt: scrt<hs.PR> PMID:7557390
- M(2)38k: M(2)38k<1>
- amb: amb<1>
- tant: tant<2> (increased number) PMID:11397012
- Np: Np<1> PMID:17246819
- kuz: kuz<1> (somatic clone) PMID:8703057; kuz<BG01426> PMID:12932322; kuz<k01405> PMID:9428413; 1 more
- grp: grp<BG01786> PMID:12932322; grp<BG02170> PMID:12932322; grp<L36B> PMID:12932322; 1 more
- jagn: jagn<Q21X> (somatic clone) PMID:17389229
- Mybbp1A: Mybbp1A<15> PMID:2503417
- nompI: nompI<1> PMID:10934246
- lawc: lawc<p1>; lawc<p1> (ectopic) PMID:10388823
- f: f<E> (dorsal); f<14K> PMID:8244011; f<+t13> PMID:9763425; 26 more
- CtBP: CtBP<87De-10> PMID:12154126; CtBP<03463> (increased number) PMID:17972097; CtBP<03463> (ectopic, maternal effect) PMID:9524128
- fb: fb<1>
- Stumpy (Stumpy): Stumpy<1>
- Hr3: Hr3<22-35> (somatic clone) PMID:10419696; Hr3<G60S> (somatic clone) PMID:10419696; Hr3<R107G> PMID:10419696
- tgo (tango): tgo<1> (somatic clone) PMID:10433921; tgo<5> (somatic clone) PMID:10433921; tgo<6> (somatic clone) PMID:10433921
- ssh: ssh<1-11> (somatic clone) PMID:11832213
- Bl: Bl<unspecified> PMID:814038
- Wnk: Wnk<EY18> (somatic clone) PMID:23383144
- asp: asp<DD7> PMID:8913753; asp<DD4> PMID:8913753; asp<DD8> PMID:8913753; 4 more
- Sec15: Sec15<3> (somatic clone) PMID:16137928
- brc (brachymacrochaetae): brc<1>
- noc: noc<GT8> PMID:9175495
- Kdm5: Kdm5<unspecified> (increased number) PMID:11014813; Kdm5<RNAi.Sym.UAS> (increased number) PMID:17351630
- rdm (reduced macros): rdm<1>
- CycE: CycE<Hsp70.I.Tag:MYC> PMID:19723762
- arr: arr<L50A> PMID:12932322
- Gli: Gli<BG00965> PMID:12932322
- pnr: pnr<V1> PMID:8807299; pnr<VX2> PMID:8807299; pnr<MD237> PMID:8807299
- Myc: Myc<dm-1> PMID:9037036; Myc<P0> PMID:16087886; Myc<GA102> PMID:10499795; 2 more
- thb: thb<1>
- Rala: Rala<94c> PMID:17000765; Rala<83c> PMID:17000765; Rala<35d> PMID:17000765
- Ki: Ki<S>
- stan: stan<E59> PMID:10490098; stan<E45> PMID:10490098
- Raf: Raf<7> PMID:8162856
- semi-f (semi-forked): semi-f<1>
- bab1: bab1<PR24> PMID:7910551; bab1<PR10> PMID:7910551
- brm: brm<K804R.Tag:HA> (ectopic) PMID:9475737; brm<2> PMID:15944353
- e(y)5: e(y)5<2> PMID:2558282; e(y)5<1> PMID:2558282; e(y)5<3> PMID:2558282
- stt: stt<2>
- ifx: ifx<eAQ3> PMID:8913755; ifx<eCO3> PMID:8913755
- M(3)65F: M(3)65F<1> PMID:805750
- RacGAP84C: RacGAP84C<hs.PG> PMID:9076677
- Arpc1 (Actin-related protein 2/3 complex, subunit 1): Arpc1<Q25sd> (somatic clone) PMID:11884035; Arpc1<Q25sd> (somatic clone) PMID:11854309; Arpc1<Q25st> (somatic clone) PMID:11854308
- bose: bose<1>
- Tsc1: Tsc1<455> (somatic clone)
- hpa: hpa<1>
- Pri: Pri<1>; Pri<L>
- HDAC1: HDAC1<303> PMID:10655219; HDAC1<04556> PMID:10655219
- glec: glec<BG02212> PMID:12932322
- RpS27A: RpS27A<mfs31>
- su(f) (suppressor of forked): su(f)<3>; su(f)<3> PMID:4204880; su(f)<8>; 4 more
- e(y)6: e(y)6<2> PMID:2558282; e(y)6<1> PMID:2558282; e(y)6<3> PMID:2558282
- sch: sch<1>
- Appl: Appl<BG00720> PMID:12932322
- holn1: holn1<c07150> (ectopic) PMID:22140578; holn1<c07150> (increased number) PMID:22140578
- M(2)31A: M(2)31A<2>; M(2)31A<3>
- shm: shm<1>
- sm: sm<BG00756> PMID:12932322; sm<3> (ventral) PMID:9178010; sm<3> (dorsal) PMID:9178010; 2 more
- Cse1: Cse1<EMS39> PMID:11944946; Cse1<EMS25> PMID:11944946; Cse1<ts28> PMID:11944946
- dx: dx<hs.PB> PMID:10842054
- fm (fine macros): fm<1>
- spn-F: spn-F<unspecified> PMID:16540510; spn-F<2> PMID:16540510
- nbs: nbs<1> PMID:16710445
- gcm: gcm<Pyx> (increased number) PMID:23276603
- gro: gro<B88> PMID:8565827; gro<E48> PMID:8565827; gro<E73> PMID:8565827; 5 more
- Zw10: Zw10<4> PMID:4624778; Zw10<5> PMID:4624778; Zw10<2> PMID:4624778; 2 more
- mr: mr<5> (somatic clone) PMID:9342047
- Ero1L: Ero1L<335QRS> PMID:18809725; Ero1L<23T> PMID:18809725
- fw: fw<wr>; fw<51h>; fw<U2> PMID:9006078; 4 more
- twr (twisted bristles roughened eye): twr<1> PMID:17249042
- gig: gig<109> (somatic clone) PMID:15110045
- nej: nej<3> PMID:9326945
- rl: rl<Sem> PMID:8162856; rl<la8> PMID:8162856; rl<10> PMID:8162856
- Irbp: Irbp<EX8> (increased number) PMID:17432935
- tilD: tilD<2> (somatic clone) PMID:8011334
- zfh1: zfh1<hs.PL> (conditional ts) PMID:1680377
- mch: mch<1>
- Cyp303a1 (Cytochrome P450 303a1): Cyp303a1<2> PMID:15327788
- Tollo: Tollo<1> (ectopic, cold sensitive) PMID:18000549
- pxb: pxb<BG01912> PMID:12932322
- Uba1: Uba1<L46A1> PMID:12932322
- l(2)C54: l(2)C54<C54> PMID:1627479
- wds: wds<1> PMID:4624778; wds<1> PMID:4631596; wds<5> PMID:4624778; 1 more
- Bar: Bar<263-48>
- stb: stb<1>
- nompC: nompC<a1> PMID:10934246
- nrs: nrs<1>
- ari-1: ari-1<unspecified> PMID:10880484; ari-1<A> PMID:29689197; ari-1<D> PMID:29689197; 1 more
- put: put<135> PMID:10049571; put<10460> PMID:10049571
- qm: qm<15.1> PMID:9611212; qm<89> PMID:9611212; qm<57> PMID:9611212; 2 more
- kn: kn<KN2> (ectopic, somatic clone) PMID:9383063; kn<KN3> (ectopic, somatic clone) PMID:9383063; kn<KN4> (ectopic, somatic clone) PMID:9383063; 1 more
- BG02514: BG02514<BG02514> PMID:12932322
- nuf: nuf<BG02180> PMID:12932322
- Delta: Delta<sup4> PMID:28305666; Delta<FE4>; Delta<6B> (somatic clone, heat sensitive) PMID:6443124; 12 more
- Brd: Brd<3> (ectopic) PMID:8660866; Brd<1> PMID:8660866; Brd<1>; 14 more
- m: m<66d>
- M(3)bb: M(3)bb<1>
- Scn: Scn<1>
- lolal (lola like): lolal<BG00178> PMID:12932322
- Phb1: Phb1<6> PMID:3118145; Phb1<15> PMID:3118145
- tilK: tilK<1>; tilK<1> (somatic clone) PMID:8011334
- fz: fz<I.hs> (heat sensitive) PMID:7924994; fz<37> PMID:7555730; fz<BG01720> PMID:12932322; 1 more
- msps: msps<MJ15> PMID:10477755
- Nab2: Nab2<ex3> PMID:24671764; Nab2<ex3> PMID:21734151
- lacquered: lacquered<13>
- Dns: Dns<1> PMID:8660866
- bwl: bwl<1>
- Sam-S: Sams<M6> (germline clone) PMID:9613611; Sams<M6> PMID:9613611
- rbl: rbl<1>
- l(2)C19 (lethal (2) C19): l(2)C19<C19> PMID:1627479
- Egfr: Egfr<f37> (somatic clone) PMID:1980740; Egfr<f2> (somatic clone) PMID:12015301; Egfr<t1> PMID:10215623; 5 more
- scrib: scrib<L97C> PMID:12932322
- RpL19: RpL19<P> PMID:8297785; RpL19<1>; RpL19<ex16> PMID:8297785; 2 more
- rut: Adcy1<BG02747> PMID:12932322
- Su(Tpl): Su(Tpl)<S-192> (somatic clone) PMID:12096188
- cpb: cpb<F19> PMID:8682865; cpb<6.15> PMID:8682865
- tc: tc<1>
- Rab6: Rab6<D40C> PMID:10459009; Rab6<D9D> PMID:10459009; Rab6<D23A> PMID:10459009; 10 more
- ptc: ptc<6D> (ectopic, somatic clone) PMID:9102309; ptc<9> PMID:8306973; ptc<tuf-1> PMID:8306973; 4 more
- Imp: Imp<BG01822> PMID:12932322
- crol: crol<BG00346> PMID:12932322; crol<BG01255> PMID:12932322; crol<BG01256> PMID:12932322
- Doa: Doa<BG02498> PMID:12932322
- dfa: dfa<1>
- Ras85D: Ras85D<e2F> PMID:8162856
- Dif: Dif<1> (ectopic, cold sensitive) PMID:18000549
- esg: esg<L35D> PMID:12932322; esg<BG01932> PMID:12932322; esg<BG00966> PMID:12932322; 8 more
- l(2)37Cd: l(2)37Cd<1> PMID:8683095; l(2)37Cd<2> PMID:8683095; l(2)37Cd<ts1> PMID:8683095; 2 more
- bif: bif<BG00671> PMID:12932322
- sht: sht<1>
- Dll: Dll<3> (ectopic) PMID:28305467; Dll<17> (somatic clone) PMID:9303541
- jv: jv<c03230> PMID:21930794; jv<1> PMID:21930794
- wac: wac<Δ12> PMID:19289792
- crooked-setae: crooked-setae<2>
- Rel: Rel<E20> (ectopic, cold sensitive) PMID:18000549
- RpS10b: RpS10b<1>; RpS10b<1> PMID:16576931; RpS10b<2>
- hh: hh<αTub84B.PB> PMID:9187141; hh<4> (distal) PMID:12128201; hh<αTub84B.PB> (ectopic) PMID:9367426; 1 more
- PolG1: PolG1<γ125.hs> PMID:11016831
- Ubc2: Ubc2<L32BC> PMID:12932322
- tws: tws<j11C8> PMID:7844174; tws<59> PMID:8050365; tws<aar-1> PMID:7844174; 1 more
- meru: meru<2> PMID:28665270; meru<1> PMID:28665270
- krz: krz<unspecified> (ectopic, somatic clone) PMID:16284625
- dft: dft<1>
- Sos: Sos<x122> PMID:8162856; Sos<34Ea-7> PMID:8162856
- eff: eff<L89F> PMID:12932322; eff<L88D> PMID:12932322
- RpL9: RpL9<2> PMID:8676882; RpL9<1> PMID:8676882
- dally: dally<L66E> PMID:12932322; dally<BG02199> PMID:12932322; dally<BG02356> PMID:12932322; 1 more
- heph (hephaestus): heph<BG02287> PMID:12932322
- RpL13A: RpL13A<EP3614.A> PMID:16326033
- O-fut1: Ofut1<SH2260> (somatic clone) PMID:12909620
- mis: mis<1>
- Ddc (Dopa decarboxylase): Ddc<1> PMID:826448; Ddc<3> PMID:826448; Ddc<2> PMID:826448; 5 more
- ds: ds<UAO71> (cell non-autonomous, somatic clone) PMID:12176328; ds<UAO71> PMID:12176328
- M(3)39b: M(3)39b<1>
- C62: C62<C62> PMID:1627479
- Dr: Dr<ME4> PMID:8078468; Dr<ME11> PMID:8078468; Dr<ME8> PMID:8078468; 11 more
- dpy (dumpy): dpy<unspecified> PMID:10837220
- vtd: vtd<2> PMID:3141923; vtd<1> PMID:3141923
- btsz: btsz<unspecified> PMID:14581614
- ss: ss<D115.7> PMID:9573046; ss<a53e>; ss<D114.8> PMID:9573046; 31 more
- tho2: tho2<macadamia-47.1> (somatic clone) PMID:23450845; tho2<macadamia-27.7> (somatic clone) PMID:23450845; tho2<macadamia-46.3> (somatic clone) PMID:23450845; 2 more
- tup: tup<2> (ectopic, somatic clone) PMID:17409113
- tefu: tefu<Δ356> PMID:15256487
- dsh: dsh<hs.PA> PMID:8596950; dsh<3> PMID:8162860; dsh<3> (ectopic) PMID:9056781; 4 more
- qs: qs<2> (male) PMID:2116788
- smp: smp<1>
- mbt: mbt<P2> PMID:9811608; mbt<P1> PMID:9811608
- robl: robl<Z> PMID:10402468
- BG01272: BG01272<BG01272> PMID:12932322
- sca: sca<KE15> PMID:2125959; sca<2> PMID:2160402; sca<L49Da-b> PMID:12932322; 6 more
- msg (missing): msg<1>
- mi: mi<SH0818> PMID:19723762; mi<89381>
- robo1: robo1<BG01092> PMID:12932322
- stw: stw<unspecified> PMID:814038; stw<D>
- dpn: dpn<BG02347> PMID:12932322
- uncl: uncl<unspecified> PMID:10934246
- tha: tha<1>
- sbr: sbr<2>; sbr<mgln> (somatic clone) PMID:11779805; sbr<1> PMID:11779805
- tiny-bristle: tiny-bristle<1>
- RpS13: RpS13<1> PMID:8725235; RpS13<unspecified> PMID:10497130; RpS13<1> PMID:21890737
- eIF2α: eIF2α<1>
- pys: pys<1> (heat sensitive)
- oc: oc<γa1> (ectopic) PMID:1425355; oc<1> (ectopic) PMID:1425355
- mgr: mgr<DD1> PMID:8913753
- egh: egh<BG01635> PMID:12932322; egh<5> PMID:4631596; egh<1> PMID:4631596
- Sy: Sy<1>
- pnt: pnt<L94F> PMID:12932322
- Sb: Sb<1> PMID:1331746; Sb<W>
- thm: thm<1>
- Galphao: Gαo<007> (somatic clone) PMID:16617104
- psq: psq<BG02818> PMID:12932322
- srp: srp<neo45> (dorsal) PMID:8946251
- Pdk1: Pdk1<BG01756> PMID:12932322; Pdk1<BG00618> PMID:12932322; Pdk1<BG01115> PMID:12932322; 6 more
- nompJ: nompJ<1> PMID:10934246
- clm: clm<1>
- betaTub60D: βTub60D<Pin-1> (adult stage) PMID:35111755; βTub60D<Pin-Tac> (heat sensitive); βTub60D<Pin-2> (heat sensitive); 3 more
- M(2)201: M(2)201<1> PMID:8297785; M(2)201<1>
- Myb: Myb<1> PMID:12834870; Myb<1> (maternal effect)
- Su(z)2: Su(z)2<D.c14> PMID:7635282; Su(z)2<D.c12> PMID:7635282; Su(z)2<D.c18> PMID:7635282; 17 more
- mor: mor<1> (posterior, somatic clone) PMID:9256357; mor<4> PMID:15944353
- chn: chn<4> (somatic clone) PMID:21762412
- M(3)69E (Minute (3) 69E): M(3)69E<2>; M(3)69E<3>; M(3)69E<5> PMID:805750; 2 more
- Dredd: Dredd<EP1412> (ectopic) PMID:18000549
- klu (klumpfuss): klu<G410> PMID:9272953; klu<212lR51C> PMID:9272953; klu<212lR67b> PMID:9272953; 10 more
- Hr39: Hr39<BG01818> PMID:12932322
- sta (stubarista): sta<1> PMID:7916731
- ash2: ash2<6> (ectopic) PMID:8555105
- ck: ck<TE35BC> PMID:2123463; ck<13> PMID:15579689
- mib1: mib1<EY09780> (ectopic) PMID:15760269; mib1<EY09780> (ectopic, somatic clone) PMID:15930117; mib1<L53> (ectopic, female, germline clone) PMID:15930117; 1 more
- M(3)96CF: M(3)96CF<2>
- tnt: tnt<1>
- Catsup: Catsup<11> PMID:10471719
- Su(mg)2-2: Su(mg)2-2<2-2> PMID:9439572
- chic: chic<01320> PMID:7600952; chic<01320> PMID:9450933; chic<R1> PMID:9450933; 4 more
- WASp: WASp<1> (somatic clone) PMID:11854309; WASp<1> (immature adult stage) PMID:26675239
- l(2)37Cn: l(2)37Cn<E68> PMID:8316210
- tu(1)R: tu(1)R<1>
- tuh1: tuh1<h> (maternal effect, cold sensitive) PMID:9504921
- l(2)37CDc: l(2)37CDc<E151> PMID:8316210
- ab: ab<1> PMID:7498790
- spdo: spdo<G104> (somatic clone) PMID:16137928; spdo<C55> (somatic clone) PMID:15901829
- pyd: pyd<tam> (dorsal) PMID:8698238; pyd<α> (increased number) PMID:31171632; pyd<B12> PMID:21508316; 15 more
- fj: fj<d1> (cell non-autonomous, somatic clone) PMID:12176328
- tyb2: tyb2<1>
- mEFG1: mEFG1<27Cb-3> PMID:2108904; mEFG1<27Ea-7> PMID:2108904
- Dlw: Dlw<3> (somatic clone) PMID:7600982
- RpS3A: RpS3A<57g> PMID:21890737; RpS3A<57g> PMID:805750
- l(2)C103: l(2)C103<C103> PMID:1627479
- ro: ro<sev.PII> PMID:1974228; ro<sev.PI> PMID:1974228
- y: y<2h115> PMID:9649529; y<rh2> PMID:9649529; y<tata> PMID:9990850; 51 more
- chb: chb<S068607> PMID:10747094
- frtz: frtz<33> PMID:15654087
- dl: dl<4> PMID:18000549
- fy: fy<2>
- Act5C (Actin 5C): Act5C<BG01299> PMID:12932322
- deg: deg<L12> PMID:1627479
- sx: sx<1> PMID:28305057
- neb: neb<01300> PMID:9398441; neb<k06334> PMID:9152020; neb<05217> PMID:9398441; 10 more
- sno: sno<1>; sno<3>
- S: S<Kojak> PMID:10068471; S<Koj-R2> PMID:10068471; S<Koj-R1> PMID:10068471; 4 more
- bsc: bsc<3>
- ttv: ttv<BG01109> PMID:12932322
- e(y)2: e(y)2<1> PMID:2558282
- E(f): E(f)<1>
- N (Notch): N<l1N-ts1> (somatic clone) PMID:6443124; N<264-39> (somatic clone) PMID:6443124; N<X81K1> (somatic clone) PMID:9043085; 59 more
- ftz-f1 (ftz transcription factor 1): ftz-f1<BG01734> PMID:12932322; ftz-f1<BG01883> PMID:12932322
- aph-1: aph-1<D35> PMID:12771124
- RpL15: RpL15<unspecified> PMID:11293800
- ed: ed<1X5> (ectopic, somatic clone) PMID:14623820
- corto: corto<BG00525> PMID:12932322
- std: std<1> (heat sensitive)
- plw: plw<1>
- Khc: Khc<20> (somatic clone) PMID:10749933; Khc<27> (somatic clone) PMID:10749933
- brb: brb<2>
- ttm50: ttm50<Gp99> PMID:17435247
- ple (pale): ple<4> PMID:3126282
- ena: ena<BG02189> PMID:12932322
- tilO: tilO<1> (somatic clone); tilO<1> (somatic clone) PMID:8011334
- dap: dap<9> (ectopic) PMID:11807025; dap<BG01387> PMID:12932322; dap<BG02785> PMID:12932322
- Hsc70-4: Hsc70-4<195> (ectopic) PMID:10569241
- stout: stout<UA104> PMID:9832527; stout<TA181> PMID:9832527
- flc (fleece): flc<Y2> PMID:10581285; flc<F1> PMID:10581285; flc<F3> PMID:10581285; 8 more
- mus304: mus304<4> PMID:10733527; mus304<D2> PMID:10733527; mus304<6> PMID:10733527; 2 more
- Prp16: Prp16<BG00046> PMID:12932322
- cpw: cpw<1>
- Calr: Calr<BG02220> PMID:12932322; Calr<BG01724> PMID:12932322; Calr<BG02566> PMID:12932322; 2 more
- Sce: Sce<I48A.gen> PMID:26178786
- AsnRS: AsnRS<4> (somatic clone) PMID:8683095
- Grip75 (Grip75): Grip75<175> PMID:16476773
- sab: sab<1>
- ecd: ecd<3D> PMID:8293578; ecd<g5> PMID:8293578; ecd<g6> PMID:8293578; 3 more
- AP-2alpha: AP-2α<ear4> (somatic clone) PMID:12194853
- Prosbeta6: Prosβ6<1> PMID:15798180; Prosβ6<1> PMID:10500185
- RpS21: RpS21<k16814> PMID:10022917; RpS21<R12> PMID:10022917
- stg: stg<sCG4> PMID:8913755; stg<sM3> PMID:8913755; stg<Dr-FA30> PMID:10452846; 12 more
- fc: fc<1>
- Su(H): Su(H)<hs.PS> PMID:8050354; Su(H)<+t6.0> PMID:8050354; Su(H)<7>; 8 more
- spen: spen<BG00537> PMID:12932322; spen<poc361> (somatic clone) PMID:15596016; spen<poc231> (somatic clone) PMID:15596016
- fbl: fbl<Ubi-p63E.Tag:FLAG> (ectopic)
- lqfR: lqfR<D66> (ectopic) PMID:22043285
- Taf1: Taf1<XS-2232> PMID:10655500; Taf1<S-625> PMID:10655500; Taf1<S-136> PMID:10655500; 1 more
- rk (rickets): rk<3>
- gbb: gbb<4> (ectopic) PMID:10353905
- btn: btn<BG01960> PMID:12932322
- l(3)7-19: l(3)7-19<1> PMID:8208247
- hyx: hyx<2> (somatic clone) PMID:16630820; hyx<EY06898> (somatic clone) PMID:16630820
- Oce: Oce<1>
- ac: ac<Hw-49crv4> PMID:3145198; ac<Hw-49crv1> PMID:3145198; ac<3> PMID:9272953; 2 more
- mul: mul<EF406>; mul<6>; mul<12>; 9 more
- sn: sn<8>; sn<79h2>; sn<49h>; 94 more
- trbl: trbl<BG00964> PMID:12932322
- Su(var)3-7: Su(var)3-7<9> PMID:12136016
- tbd (tiny bristloid): tbd<1>
- mam: mam<2> (somatic clone) PMID:10842054; mam<2> (somatic clone) PMID:6443124
- msc: msc<1>
- l(3)68Bd: l(3)68Bd<5> PMID:3082712
- supact: supact<1> (female)
- ff: ff<1>
- mirr: mirr<cre1> PMID:9584101; mirr<cre111> PMID:9584101
- jumu: jumu<03676> PMID:10940625; jumu<D631> PMID:10940625; jumu<05264> PMID:10940625; 1 more
- stp: stp<1>
- ctt: ctt<1>
- cno: cno<mis1> PMID:7698650
- Su(sc): Su(sc)<1>
- Bsb: Bsb<1>
- dwg: dwg<1>
- tyr1: tyr1<1> PMID:2116788
- nompE: nompE<1> PMID:10934246
- we: we<1>
- l(1)16Fl: l(1)16Fl<3014> PMID:2116353
- l(2)gd1: l(2)gd1<1> PMID:9335602
- l(1)16Ff: l(1)16Ff<2288> PMID:2116353
- RpL27A: RpL27A<1>; RpL27A<1> PMID:21890737
- larp (La related protein): larp<unspecified> PMID:17951964
- ty: ty<2>
- slt: slt<1>
- ct: ct<46l> PMID:1353736; ct<L32> PMID:1353736; ct<K> PMID:17248929
- Pearl: Pearl<1> (heat sensitive)
- ttk: ttk<hs.PB> PMID:27747410; ttk<02667>; ttk<BG01491> PMID:12932322
- bf (brief): bf<1>
- sv: sv<35a>; sv<7> PMID:10207150; sv<de> PMID:10207150; 7 more
- Prosbeta2: Prosβ2<1> PMID:10500185
- da: da<BG00850> PMID:12932322; da<BG00963> PMID:12932322
- lgh: lgh<1>
- RpS17: RpS17<4> PMID:8297785; RpS17<4> PMID:805750
- slmb: slmb<00295> (ectopic) PMID:9461217; slmb<00295> PMID:9461217
- tonomacrochaetae: tonomacrochaetae<1>
- sbb: sbb<BG00803> PMID:12932322; sbb<BG01326> PMID:12932322; sbb<BG01484> PMID:12932322; 1 more
- Arp3: Arp3<EP3640> (pharate adult stage) PMID:11854308; Arp3<83F> (somatic clone) PMID:19543274
- msi: msi<2> PMID:8043282; msi<1> PMID:8043282
- M(2)39F: M(2)39F<1> PMID:805750
- ras: ras<BG01661> PMID:12932322
- caup: caup<DFM1> PMID:8892233; caup<BG01626> PMID:12932322; caup<rF209> PMID:8892233; 3 more
- pt: pt<1>
- M(2)40c: M(2)40c<1>; M(2)40c<E144M> PMID:8316210
- qf: qf<1>
- tyl: tyl<1>; tyl<2>
- fu: fu<1> (distal) PMID:12128201
- l(3)87Df: l(3)87Df<3> PMID:1648000; l(3)87Df<3>; l(3)87Df<2> PMID:1648000
- Me: Me<65d>
- nompA (no mechanoreceptor potential A): nompA<2> PMID:10934246; nompA<1> PMID:10934246
- macrofine: macrofine<1>
- BicD: BicD<r> PMID:38264934

Further genes annotated to more specific terms (123):
- al (aristaless)
- Art3 (Arginine methyltransferase 3)
- aux (auxilin)
- ber (berrytail)
- bk (buckled)
- boca (boca)
- btv (beethoven)
- Burs (Bursicon)
- C15 (C15)
- Chi (Chip)
- chif (chiffon)
- ci (cubitus interruptus)
- Cma (Comma)
- cni (cornichon)
- cora (coracle)
- crc (cryptocephal)
- crm (cramped)
- cu (curled)
- cutlet (cutlet)
- Cyt-c-d (Cytochrome c distal)
- Debcl (Death executioner Bcl-2)
- defl (deflated)
- dhm (dark hairy margins)
- Dok (Downstream of kinase)
- Dph5 (Diphthamide methyltransferase)
- Dronc (Death regulator Nedd2-like caspase)
- Dscam1 (Down syndrome cell adhesion molecule 1)
- E(spl)m8-HLH (Enhancer of split m8, helix-loop-helix)
- E(spl)mbeta-HLH (Enhancer of split mbeta, helix-loop-helix)
- eEF1gamma (eukaryotic translation elongation factor 1 gamma)
- Erect (Erect)
- eya (eyes absent)
- Fas2 (Fasciclin 2)
- feo (fascetto)
- flw (flapwing)
- fout (fade out)
- fs(1)M112 (female sterile (1) M112)
- Gp150 (Gp150)
- grdf
- grunt
- Hcf (Host cell factor)
- hfp (half pint)
- hid (head involution defective)
- Hrb27C (Heterogeneous nuclear ribonucleoprotein at 27C)
- Hsp83 (Heat shock protein 83)
- hth (homothorax)
- IKKepsilon (I-kappaB kinase epsilon)
- Ipk2 (Inositol phosphate kinase 2)
- Iswi (Imitation SWI)
- lfl (little fly-like)
- Lg (Large)
- Lim1 (LIM homeobox 1)
- lncRNA:SMRG (Scutellar Macrochaetes Regulatory Gene)
- M(3)99E (Minute (3) 99E)
- Mat89Ba (Maternal transcript 89Ba)
- MED1 (Mediator complex subunit 1)
- MED19 (Mediator complex subunit 19)
- mir-9a (mir-9a stem loop)
- mir-bft (bereft)
- muc (midline uncoordinated)
- NAT1 (NAT1)
- Nop56 (Nop56)
- Orc4 (Origin recognition complex subunit 4)
- osa (osa)
- ot (outheld)
- ovo (ovo)
- pad (poils au dos)
- Pc (Polycomb)
- ph-d (polyhomeotic distal)
- pic (piccolo)
- pit (pitchoune)
- podK
- ppan (peter pan)
- Ppcs (Phosphopantothenoylcysteine synthetase)
- pph (polyphenic)
- Psn (Presenilin)
- pvt (postverticalless)
- Ras64B (Ras oncogene at 64B)
- Rbf (Retinoblastoma-family protein)
- reticulated (reticulated)
- RpL12 (Ribosomal protein L12)
- RpL32 (Ribosomal protein L32)
- RpLP0-like (Ribosomal protein LP0-like)
- RpS20 (Ribosomal protein S20)
- RpS23 (Ribosomal protein S23)
- RpS24 (Ribosomal protein S24)
- rss (reduced scutellars and sternitals)
- rst (roughest)
- scal (scabrous-like)
- Scr (Sex combs reduced)
- shf (shifted)
- Sirt1 (Sirtuin 1)
- skd (skuld)
- sloth1 (sloth 1)
- sloth2 (sloth 2)
- Smr (Smrter)
- sna (snail)
- Spc25 (Spc25)
- SpdS (Spermidine Synthase)
- srd (small round)
- Ssdp (Sequence-specific single-stranded DNA-binding protein)
- sxc (super sex combs)
- TBPH (TAR DNA-binding protein-43 homolog)
- telegraph (telegraph)
- TER94 (Transitional endoplasmic reticulum 94)
- tou (toutatis)
- Trf2 (TATA box binding protein-related factor 2)
- trx (trithorax)
- tsh (teashirt)
- Two-b (Two bristles)
- U (Upturned)
- uex (unextended)
- unk (unkempt)
- ups (upright scutellars)
- upt (upturned bristles)
- usdy (unsteady)
- ush (u-shaped)
- vg (vestigial)
- vn (vein)
- vri (vrille)
- wcd (wicked)
- wdn (wings down)
- Ype (Yippee)

Identifier: FBbt:00005179
Parent terms: is a mechanosensory chaeta
Child terms with annotated genes: orbital bristle (16); vertical bristle (17); postocellar bristle (31); ocellar bristle (33); humeral bristle (23); presutural bristle (10); notopleural bristle (12); supraalar bristle (10); dorsocentral bristle (54); postalar bristle (24); scutellar bristle (146); sternopleural bristle (24); mesothoracic tibial spur bristle (1)
